Organism: Homo sapiens
Source: Enrichr library Rummagene signatures
Set type: gene sets mined from supplementary tables of open-access papers
Resource: https://rummagene.com/

Labelled down (1563):
A4GALT, ABCA1, ABCA12, ABCA2, ABCB4, ABCC12, ABCC5, ABCG1, ABHD11, ABHD8, ABO, ABR, ABTB2, ACAP3, ACER1, ACKR2, ACOT1, ACOT2, ACOT6, ACSL1, ACSL3, ACSS1, ACTA2, ACTL10, ADAD2,
ADAMTS10, ADAMTS15, ADAMTS7, ADARB2, ADAT3, ADCY6, ADCY9, ADGRF1, ADGRF3, ADGRG1, ADIPOQ, ADM, ADM2, ADRA2A, ADRA2C, AFF3, AGAP3, AGR3, AHDC1, AHNAK, AHNAK2, AJM1, AJUBA, AKAP1, AKNA,
ALDH3B1, ALDH3B2, ALOXE3, ALPK3, ALS2CL, AMIGO2, AMOT, AMZ1, ANGPT1, ANGPTL4, ANK1, ANK3, ANKFN1, ANKRD1, ANKRD2, ANKRD22, ANKRD34A, ANKRD35, ANO9, ANXA11, ANXA3, AOPEP, APOBR, AQP7, AQP7B,
AQP7P3, AR, ARC, AREG, ARFGEF3, ARHGAP23, ARHGAP27, ARHGAP29, ARHGAP30, ARHGAP35, ARHGAP40, ARHGAP8, ARHGEF10L, ARHGEF16, ARHGEF17, ARHGEF19, ARHGEF2, ARHGEF28, ARHGEF37, ARHGEF38, ARHGEF6, ARID3A, ARID3C, ARID5B, ARRB1,
ARRDC1, ARSG, ARSJ, ART4, ARTN, ARVCF, ASAP3, ASCL2, ASIC3, ASPHD1, ATF3, ATP8A2, ATP8B1, ATP8B3, ATXN1, AUTS2, B3GNT3, B4GALNT3, BAHCC1, BAHD1, BAIAP2, BAIAP2L1, BAMBI, BANK1, BATF,
BBC3, BCAR3, BCAS1, BCHE, BCL2L1, BCL3, BCL6, BCL9L, BCOR, BDKRB2, BFSP2, BHLHE40, BIRC7, BLNK, BLVRB, BMF, BMP4, BMPER, BMPR1B, BNIPL, BOK, BTG1, BTG2, C1QTNF6, C2CD2,
C2CD2L, C2CD4C, C4A, C4B, C4B_2, C5AR2, CA11, CA8, CAB39L, CABLES1, CACFD1, CACNA1H, CACNA1I, CACNB1, CACNB3, CACNB4, CACNG4, CAMK2N1, CAMKK1, CAMSAP3, CANT1, CAP2, CAPN5, CARD10, CARD14,
CARD9, CASQ2, CASTOR1, CASZ1, CBFA2T3, CBLC, CBLN2, CBX2, CBX4, CCDC102A, CCDC120, CCDC125, CCDC200, CCDC57, CCDC78, CCDC80, CCDC85A, CCDC85C, CCDC88B, CCDC9, CCDC9B, CCL28, CCM2L, CCN1, CCN2,
CCND1, CCNG2, CCNO, CCR7, CD101, CD22, CD24, CD36, CD55, CD82, CDC42EP1, CDC42EP4, CDC42SE1, CDH10, CDH13, CDH3, CDK18, CDK6, CDKN1A, CDR2L, CDV3, CDYL2, CEBPA, CEBPB, CECR2,
CERK, CFAP206, CFAP45, CFAP57, CFAP73, CFHR3, CFHR4, CGN, CHD4, CHDH, CHKA, CHRD, CHRM1, CHST1, CHST15, CISD3, CISH, CITED2, CITED4, CKB, CLDN1, CLDN16, CLDN2, CLDN3, CLDN4,
CLDN8, CLIC1, CLIC3, CLMN, CLN3, CLN8, CLUH, CMBL, CMTM7, CMTM8, CNN2, CNN3, CNOT12, COBL, COL15A1, COL2A1, COMT, COMTD1, CORO2A, CPA4, CPT1A, CPTP, CRACDL, CRACR2B, CREB3L4,
CRIM1, CRIP2, CRISPLD2, CRYBG1, CRYBG2, CSF1R, CSRNP1, CTBP2, CTDSP1, CTDSP2, CTF1, CTXN1, CUEDC1, CXCL12, CXCR4, CXXC5, CYB561, CYBRD1, CYP1A1, CYP1B1, CYP2D6, CYP2D7, CYP2S1, CYP39A1, CYP4B1,
CYP7B1, CYS1, CYSRT1, DAB2, DAB2IP, DACH1, DAGLA, DAPK2, DBN1, DBNDD1, DBP, DCAF5, DCP2, DCPH1, DCST1, DCST2, DDAH2, DDIT4, DDR1, DEF6, DEGS2, DENND2B, DENND2D, DEPTOR, DGLUCY,
DHCR24, DHRS3, DIPK1A, DKK1, DLG2, DLG3, DLG4, DLL1, DLX1, DLX3, DMPK, DNAH10, DNAI1, DNAJC17, DNAJC22, DNPEP, DOK7, DOP1B, DRAXIN, DSCAM, DSP, DUSP16, DUSP4, DUSP5, DUSP8,
E4F1, EBF4, EDA2R, EDARADD, EDN1, EDN2, EEIG1, EFEMP1, EFHD1, EFNA1, EFNA3, EFNA4, EFNA5, EFS, EGLN2, EGLN3, EHD1, EHD4, EHF, ELF3, ELF5, ELL3, ELOVL1, EML3, EMP1,
EMP2, ENC1, ENO3, EPAS1, EPB41L1, EPB41L4A, EPGN, EPHA4, EPHB3, EPN3, EPPK1, EPS15, EPS15L1, EPS8L1, EPS8L2, ERBB2, ERBB3, ERF, ERP27, ERRFI1, ESPN, ESR1, ESRP1, ESRP2, ESRRA,
ETV6, EVPL, EXPH5, EXTL1, EZR, F12, F7, FAM110A, FAM110C, FAM167A, FAM174B, FAM20C, FAS, FASN, FAT2, FBXL8, FBXO32, FCHO1, FDFT1, FGD3, FGD5, FGF11, FGFR2, FGFR3, FHL2,
FHOD1, FIBIN, FJX1, FKBP5, FLII, FLNA, FLRT1, FMN1, FMNL1, FN1, FNBP1L, FOS, FOSL2, FOXA1, FOXD2, FOXH1, FOXJ1, FOXN1, FOXO6, FPGS, FRAT1, FRAT2, FREM2, FRMD3, FRMD4A,
FSTL3, FUT2, FUT2BP, FUT9, FYB2, FZD2, FZD5, GAB1, GAB2, GAB4, GABARAPL1, GABARAPL3, GADD45B, GADD45G, GALNT10, GALNT5, GALNT6, GALNT7, GAS2L1, GASK1A, GASK1B, GATA2, GATA3, GATA4, GATA5,
GATD3, GCNT2, GCOM1, GCSAM, GGT1, GGT2P, GGT3P, GGT6, GGTLC1, GGTLC2, GGTLC3, GHR, GIPR, GJA1, GLI3, GLIS2, GLUL, GNAI1, GNAT3, GNG11, GOLGA7B, GPC1, GPD1, GPD1L, GPNMB,
GPR132, GPR146, GPR157, GPR158, GPR37L1, GPR39, GPR87, GPRC5A, GPRC5C, GRAMD1A, GRAMD2A, GRB10, GRB7, GREB1, GREM2, GRHL1, GRHL2, GRHL3, GRIN1, GRINA, GRPR, GRTP1, GSE1, GTF2IRD1, GUCY1A2,
GULP1, H2AC4, H2AC8, H2AJ, H2BC26, H3C13, H3C14, H3C15, H3C2, HAGHL, HCAR1, HDAC5, HDAC7, HDAC9, HEG1, HES1, HES2, HEY2, HID1, HILPDA, HIP1R, HIVEP1, HIVEP2, HIVEP3, HK1,
HMG20B, HMGA1, HMOX1, HOOK2, HOXB2, HOXB3, HOXC10, HOXC11, HOXC12, HOXC13, HOXD12, HPSE2, HPX, HR, HRAS, HSBP1L1, HSD11B2, HSD17B1, HSD17B2, HSF4, HSH2D, HSPA1L, HSPB1, HSPB8, HSPG2,
HYAL1, ICAM5, ICOSLG, ID1, ID2, ID3, IER2, IER3, IER5, IER5L, IFITM10, IGDCC3, IGF1R, IGFALS, IGFBP5, IGSF3, IGSF5, IGSF9, IKZF2, IL17RE, IL1R1, IL20RA, IL27RA, IL6R, IMPDH1,
INAFM1, INAVA, INF2, INHBB, INHBE, INPP4B, INPP5J, INPPL1, IQANK1, IQCE, IQCJ-SCHIP1, IQUB, IRF2, IRF2BP2, IRF2BPL, IRS1, IRX3, IRX5, ISG15, ISG20, ISYNA1, ITGA10, ITGA5, ITGAL, ITGB4,
ITPK1, ITPKC, ITPR1, ITPRIPL2, IVL, JADE2, JAG2, JAK1, JAK3, JARID2, JDP2, JPH1, JPH2, JUN, JUNB, JUND, JUP, KALRN, KAZALD1, KCNC3, KCNC4, KCNF1, KCNJ11, KCNJ2, KCNK2,
KCNK5, KCNK6, KCNQ5, KCNS3, KCTD1, KCTD11, KCTD15, KCTD3, KCTD6, KDM4B, KDM6B, KDM7A, KEAP1, KHNYN, KIAA0040, KIAA1217, KIAA1671, KIF12, KIF13B, KIFC2, KIFC3, KITLG, KLF10, KLF11, KLF16,
KLF3, KLF4, KLF6, KLF8, KLF9, KLHDC7A, KLHDC7B, KLHL13, KLHL25, KLHL38, KMO, KMT5C, KREMEN2, KRT18, KRT19, KRT23, KRT4, KRT7, KRT8, KRT80, KRT83, KRT86, KRTAP3-1, KYNU, L1CAM,
LAD1, LAMA5, LAMB2, LARGE2, LASP1, LCN12, LCP1, LDAF1, LDB1, LDLR, LDLRAD4, LENG9, LFNG, LHX1, LHX4, LIF, LIMK2, LIN28A, LINGO4, LIPH, LIPM, LITAF, LMCD1, LMNA, LMO4,
LMO7, LMTK3, LNPEP, LNX1, LNX2, LPAR1, LPAR6, LRATD2, LRFN4, LRIG1, LRIG3, LRP8, LRRC26, LRRC31, LRRC42, LRRC56, LRRC73, LRRC75B, LRRN2, LRRN3, LTBP3, LTBP4, LURAP1L, LYNX1, LYNX1-SLURP2,
LYPD3, LYPD6B, LZTS2, MAB21L4, MACIR, MACROD1, MAFA, MAFK, MAGEB6, MAGEB6B, MAGI3, MAGIX, MAML3, MAP3K1, MAP6D1, MAP7D1, MAPK15, MARCKS, MARVELD3, MAT2A, MATCAP1, MAZ, MB, MB21D2, MBNL2,
MBOAT1, MCEE, MCHR1, MCIDAS, MCRIP2, MECOM, MED13L, MED22, MEGF6, MEMO1, METRNL, MGLL, MICALL2, MID1, MID1IP1, MIDN, MIEF2, MISP, MISP3, MKNK2, MLLT6, MLPH, MMP17, MMP28, MMRN2,
MN1, MNT, MOB3B, MOB3C, MPP2, MPP3, MPPED2, MPST, MPZL2, MREG, MROH6, MS4A15, MST1R, MSX2, MT1X, MT2A, MTA3, MTUS1, MUC16, MX1, MX2, MXRA8, MYADM, MYB, MYCL,
MYCLP1, MYO15A, MYO1C, MYORG, MYRFL, MYT1L, MYZAP, MZB1, N4BP3, NAB2, NACC2, NANOS1, NBEAL2, NCF2, NCKAP5L, NCMAP, NCOR2, NDP, NDST1, NDST4, NECAB2, NECAB3, NECTIN1, NECTIN2, NECTIN4,
NEDD4L, NEDD9, NEK6, NEK8, NES, NEURL1B, NFATC4, NFIA, NFIB, NFIC, NFIX, NHERF1, NHERF2, NHLRC4, NHSL3, NIBAN2, NINJ1, NIPAL3, NIPAL4, NKX1-2, NOD2, NOL3, NOL4, NOS3, NOTCH1,
NOTCH3, NOXA1, NPR3, NR2F1, NR2F2, NR2F6, NR4A1, NRARP, NRBP2, NREP, NRM, NTF4, NTN4, NTNG1, NUAK2, NUDT14, NUDT4, NUDT8, NUMA1, NUMBL, NUPR1, NWD2, NXNL2, NXPH3, NYNRIN,
OBSCN, ODAD3, OLFM1, OLR1, OSBPL10, OSBPL5, OSGIN1, OTOR, OVOL1, OVOL2, P2RY10, P2RY2, P2RY6, PACSIN3, PADI3, PAK4, PALLD, PALM2AKAP2, PALM3, PALMD, PAMR1, PANX2, PAQR4, PAQR7, PARD6B,
PATJ, PATZ1, PAXX, PBX1, PCDH1, PCDH7, PCED1B, PCGF2, PCOLCE, PCSK4, PDCD4, PDE11A, PDE4A, PDE4C, PDGFA, PDGFB, PDGFC, PDZD2, PDZD7, PDZRN3, PER1, PER2, PER3, PERM1, PFKFB3,
PFKFB4, PGAP6, PGGHG, PGLYRP2, PGR, PGRMC2, PHACTR1, PHEX, PHF20, PHF23, PHLDA1, PHLDA2, PHLDA3, PHLDB1, PHLDB2, PHOSPHO2, PIAS3, PIERCE1, PIK3AP1, PIK3C2B, PIK3C2G, PIK3IP1, PIK3R1, PIK3R3, PISD,
PITX1, PKD1L2, PKIB, PKP2, PKP3, PLA2G4C, PLA2G4F, PLAAT3, PLCD3, PLCE1, PLCH1, PLCXD1, PLD2, PLEC, PLEKHA6, PLEKHA7, PLEKHD1, PLEKHF1, PLEKHF2, PLEKHG2, PLEKHG5, PLEKHG6, PLEKHH3, PLEKHN1, PLEKHS1,
PLK2, PLLP, PLPP2, PLPP3, PLXDC2, PLXNA2, PLXNB1, PLXNB2, PLXNB3, PLXND1, PMEPA1, PNPLA3, PNPLA7, PNRC1, POLR2M, POU2AF3, POU2F3, POU6F1, PPARGC1B, PPFIA3, PPFIBP2, PPL, PPM1K, PPP1R13L, PPP1R14B,
PPP1R16A, PPP1R18, PPP1R3B, PPP1R9B, PPP3CA, PRAG1, PRDM11, PREX1, PRICKLE2, PRICKLE3, PRICKLE4, PRKCD, PRKCE, PRKCH, PRLR, PROB1, PRODH, PRR15, PRR15L, PRR19, PRR5, PRRT1, PRRT1B, PRRT2, PRSS22,
PRSS27, PRSS8, PRX, PSD4, PSTPIP2, PTGER3, PTGER4, PTGES, PTK6, PTP4A2, PTPN13, PTPRU, PUSL1, PWWP2B, PXK, PXN, PYROXD2, QPRT, RAB11FIP4, RAB15, RAB17, RAB18, RAB20, RAB26, RAB27B,
RAB36, RAB37, RAB3D, RAB40C, RABEP1, RABEP2, RAC3, RAI1, RALGPS2, RANBP3L, RAP2C, RAPGEF3, RAPGEFL1, RARA, RARG, RASA3, RASAL1, RASD2, RASL11B, RASSF10, RASSF3, RASSF4, RASSF7, RBBP8NL, RBM20,
RBM47, RBPMS, RCAN1, RCAN3, RCC2, RCOR2, REEP6, RERG, RFX5, RGL2, RGS14, RGS16, RHBDF1, RHBDF2, RHOB, RHOBTB1, RHOF, RHOH, RHOV, RIBC1, RILP, RIMS1, RIN1, RIN2, RIPK4,
RIPOR1, RIPOR3, RND3, RNF144B, RNF152, RNF207, RNF208, RNF222, RNF223, RNF224, RNF43, ROM1, ROR2, RORC, RPH3AL, RRAS, RRS1, RSAD2, RTKN, RTL8A, RTL8B, RTL8C, RTN2, RTN4, RTN4RL1,
RTN4RL2, RUNX1, RUNX1T1, RUNX2, RUSC1, RXFP4, RXRA, S100A10, S100A16, S100A8, S100A9, S1PR5, SACK1A, SACK1H, SAG, SAMD10, SAMD11, SAMD4A, SAP25, SAPCD2, SASH1, SATB1, SBNO2, SCARA3, SCART1,
SCD, SCIN, SCMH1, SCN5A, SCNN1A, SDC1, SDC4, SEC14L2, SELENBP1, SEMA3C, SEMA3F, SEMA4B, SEMA6A, SEMA6B, SEMA7A, SERPINA6, SERPINF1, SERTAD1, SERTAD3, SERTAD4, SETBP1, SFMBT2, SFN, SH2D4A, SH3BP4,
SH3RF1, SH3RF2, SH3TC2, SHANK2, SHB, SHISA2, SHISA9, SHLD2, SHOC2, SHROOM2, SIAH2, SIDT1, SIGIRR, SIK1, SIPA1, SIPA1L3, SIRPA, SIX5, SLC11A2, SLC15A3, SLC16A3, SLC16A5, SLC17A7, SLC1A5, SLC22A23,
SLC22A5, SLC24A3, SLC25A18, SLC25A20, SLC25A29, SLC25A35, SLC27A1, SLC29A2, SLC2A10, SLC2A6, SLC34A3, SLC35A1, SLC35D4, SLC3A2, SLC40A1, SLC43A1, SLC44A2, SLC48A1, SLC49A3, SLC52A3, SLC5A6, SLC61A1, SLC67A1, SLC6A4, SLC6A6,
SLC6A9, SLC7A5, SLC7A8, SLC9A1, SLC9A2, SLCO4A1, SLITRK6, SMAD3, SMAD6, SMAD7, SMAGP, SMARCD2, SMIM5, SNAI3, SNAPC2, SNCG, SNED1, SNX33, SOCS2, SOCS3, SORBS2, SOWAHC, SOX12, SOX13, SOX2,
SOX4, SOX9, SP140, SP140L, SP6, SPACDR, SPATA13, SPATA24, SPATA2L, SPATC1, SPDEF, SPINK8, SPINT1, SPNS2, SPOCD1, SPRED2, SPRY1, SPTBN2, SPTLC2, SPTSSB, SQOR, SQSTM1, SRARP, SRCIN1, SREBF1,
SRGAP3, SRXN1, SSBP4, SSH3, SSTR2, ST3GAL1, ST3GAL4, ST6GAL1, ST6GALNAC2, ST8SIA1, STARD13, STARD4, STAT6, STC1, STC2, STEAP3, STKLD1, STMND1, STPG3, STX3, SULF1, SULT2B1, SUSD3, SYBU, SYNC,
SYNGAP1, SYNGR2, SYNJ2, SYNPO, SYT12, SYT17, SYT8, SYTL1, SYTL3, TACC2, TACSTD2, TBC1D17, TBC1D4, TBL1X, TBL1XR1, TBL1Y, TBX1, TBXA2R, TC2N, TCAF2, TCAF2C, TCEA3, TCF7L1, TCF7L2, TEAD2,
TEAD3, TEAD4, TEDC1, TEF, TENM2, TENM3, TENT5B, TENT5C, TESK1, TESK2, TESMIN, TFAP2A, TFAP2C, TFAP4, TFEB, TGFB2, TGFB3, TGFBR1, TGIF1, TGIF2, TGM1, THBS1, THEM5, THRA, THRB,
THRSP, TIGD5, TINCR, TIPE1, TJP3, TLCD1, TLCD2, TLE1, TLE3, TLE5, TLE6, TM4SF1, TMC5, TMC6, TMC8, TMEM106A, TMEM108, TMEM121, TMEM125, TMEM131L, TMEM134, TMEM135, TMEM139, TMEM150A, TMEM164,
TMEM184A, TMEM184B, TMEM210, TMEM229B, TMEM265, TMEM268, TMEM37, TMEM40, TMEM45B, TMEM52B, TMEM63A, TMEM86A, TMEM92, TMIE, TMPRSS13, TMPRSS2, TMTC2, TMUB1, TNF, TNFAIP2, TNFRSF12A, TNFRSF1A, TNFRSF25, TNFSF10, TNFSF15,
TNIK, TNK1, TNK2, TNNI1, TNNI2, TNRC18, TNS1, TNS2, TNS3, TNS4, TOB1, TOR4A, TP53INP1, TP53INP2, TP63, TPBG, TPCN1, TPD52L1, TPO, TPRG1, TPRN, TPSG1, TRAF3IP2, TRAF4, TRAM2,
TRERF1, TRIB1, TRIB3, TRIL, TRIM17, TRIM29, TRIM3, TRIM46, TRIM47, TRIM6, TRIM62, TRIM8, TRIP10, TRNP1, TRPM4, TRPM8, TRPS1, TRPV1, TRPV6, TSC22D1, TSC22D3, TSKU, TSPAN1, TSPAN15, TSPAN4,
TSPAN9, TTC39A, TTC39B, TTC6, TTYH1, TULP1, TXLNB, TYMP, TYRP1, UAP1L1, UBE2G1, UBL3, UBL4A, UBTD1, UBTF, UGCG, UNC13D, UNC5A, UNC5B, USP2, USP43, VASN, VASP, VAV1, VAV2,
VAV3, VCAN, VDR, VEGFB, VEPH1, VEZF1, VGF, VGLL1, VIPR1, VPS37C, VTCN1, VWA1, VXN, WEE1, WFIKKN1, WFIKKN2, WIPI1, WNT4, WNT7B, WNT9A, WT1, WWC1, XBP1, XKRX, YBX2,
YPEL3, ZBTB12, ZBTB2, ZBTB4, ZBTB40, ZBTB42, ZBTB46, ZBTB7A, ZBTB7B, ZBTB7C, ZC3H12A, ZFHX3, ZFP36, ZFP36L1, ZFP36L2, ZFPM2, ZG16, ZG16B, ZHX2, ZMAT4, ZMIZ1, ZNF239, ZNF296, ZNF385A, ZNF395,
ZNF444, ZNF467, ZNF469, ZNF488, ZNF503, ZNF532, ZNF608, ZNF703, ZNF704, ZNF710, ZNF750, ZNFX1, ZNRF1

Gene set: PMC8967035-pone.0262378.s009.xlsx-CPI1612 50 nM down-T47D
Study: PMC8967035
